microRNA set: triglyceride metabolic process (GO:0006641)
Species: Mus musculus
Database: miEAA, GO Annotations indirect mature

microRNAs (71):
mmu-miR-717, mmu-miR-804, mmu-miR-340-5p, mmu-miR-181a-5p, mmu-miR-448-3p, mmu-miR-3964, mmu-miR-3097-3p, mmu-miR-135b-5p, mmu-miR-30e-5p, mmu-miR-466l-5p, mmu-miR-1927, mmu-miR-29b-3p, mmu-miR-297a-5p, mmu-miR-324-3p, mmu-miR-149-5p, mmu-miR-29c-3p, mmu-miR-362-3p, mmu-miR-3082-5p, mmu-miR-3473d, mmu-miR-466o-3p, mmu-miR-124-3p, mmu-miR-3572-3p, mmu-miR-466p-5p, mmu-miR-298-5p, mmu-miR-665-3p,
mmu-miR-26a-5p, mmu-miR-466m-3p, mmu-miR-467f, mmu-miR-509-5p, mmu-miR-335-3p, mmu-miR-203-3p, mmu-miR-29a-3p, mmu-miR-709, mmu-miR-425-5p, mmu-miR-450b-5p, mmu-miR-129-5p, mmu-miR-466k, mmu-miR-466i-5p, mmu-let-7e-5p, mmu-miR-582-5p, mmu-miR-674-5p, mmu-miR-669b-5p, mmu-miR-1894-3p, mmu-miR-501-5p, mmu-miR-466f-3p, mmu-miR-329-3p, mmu-miR-9-5p, mmu-miR-381-3p, mmu-miR-19b-3p, mmu-miR-377-3p,
mmu-miR-541-5p, mmu-miR-96-5p, mmu-miR-7b-5p, mmu-miR-135a-5p, mmu-miR-539-3p, mmu-miR-128-3p, mmu-miR-153-3p, mmu-miR-17-5p, mmu-miR-1187, mmu-miR-15a-5p, mmu-miR-466e-5p, mmu-miR-669m-3p, mmu-miR-3105-5p, mmu-miR-301b-3p, mmu-let-7b-5p, mmu-miR-466a-5p, mmu-miR-1970, mmu-miR-599, mmu-miR-24-3p, mmu-miR-223-3p, mmu-miR-466d-5p
